Organism: Homo sapiens
Source: Harmonizome dataset TargetScan Predicted Nonconserved microRNA Targets
Set type: microRNA
Association: target gene-microRNA associations predicted using nonconserved miRNA seed sequences
Measurement: association by computational motif search

Genes (144):
- TMEM196 (transmembrane protein 196)
- GOLGA3 (golgin A3)
- NXT2 (nuclear transport factor 2 like export factor 2)
- PIEZO2 (piezo type mechanosensitive ion channel component 2)
- SDR16C5 (short chain dehydrogenase/reductase family 16C member 5)
- OSTC (oligosaccharyltransferase complex non-catalytic subunit)
- FBP2 (fructose-bisphosphatase 2)
- PREX2 (phosphatidylinositol-3,4,5-trisphosphate dependent Rac exchange factor 2)
- DCAF13 (DDB1 and CUL4 associated factor 13)
- MAN1C1 (mannosidase alpha class 1C member 1)
- KDM2B (lysine demethylase 2B)
- IRS2 (insulin receptor substrate 2)
- SMARCE1 (SWI/SNF related BAF chromatin remodeling complex subunit E1)
- RP1 (RP1 axonemal microtubule associated)
- CEP126 (centrosomal protein 126)
- ITIH3 (inter-alpha-trypsin inhibitor heavy chain 3)
- ABI1 (abl interactor 1)
- ADGRE2 (adhesion G protein-coupled receptor E2)
- DHRS7B (dehydrogenase/reductase 7B)
- PLBD1 (phospholipase B domain containing 1)
- UPRT (uracil phosphoribosyltransferase homolog)
- CRPPA (CDP-L-ribitol pyrophosphorylase A)
- TMEM230 (transmembrane protein 230)
- ATP5MC3 (ATP synthase membrane subunit c locus 3)
- CLMP (CXADR like cell adhesion molecule)
- TPP1 (tripeptidyl peptidase 1)
- SCARF1 (scavenger receptor class F member 1)
- KIRREL3 (kirre like nephrin family adhesion molecule 3)
- RALYL (RALY RNA binding protein like)
- PDLIM5 (PDZ and LIM domain 5)
- SEMA3F (semaphorin 3F)
- USP47 (ubiquitin specific peptidase 47)
- DSC1 (desmocollin 1)
- MRFAP1 (Morf4 family associated protein 1)
- TRAPPC3 (trafficking protein particle complex subunit 3)
- AGO1 (argonaute RISC component 1)
- CTNND1 (catenin delta 1)
- ENDOU (endonuclease, poly(U) specific)
- UBE2J1 (ubiquitin conjugating enzyme E2 J1)
- AARS2 (alanyl-tRNA synthetase 2, mitochondrial)
- HMGA2 (high mobility group AT-hook 2)
- PCGF5 (polycomb group ring finger 5)
- ZFP30 (ZFP30 zinc finger protein)
- COX14 (cytochrome c oxidase assembly factor COX14)
- CPT2 (carnitine palmitoyltransferase 2)
- EDAR (ectodysplasin A receptor)
- PPP1R15B (protein phosphatase 1 regulatory subunit 15B)
- SHC3 (SHC adaptor protein 3)
- SHC1 (SHC adaptor protein 1)
- ST8SIA3 (ST8 alpha-N-acetyl-neuraminide alpha-2,8-sialyltransferase 3)
- INHBA (inhibin subunit beta A)
- ORC4 (origin recognition complex subunit 4)
- LOC253044
- ACACB (acetyl-CoA carboxylase beta)
- KCNG3 (potassium voltage-gated channel modifier subfamily G member 3)
- NFKBIZ (NFKB inhibitor zeta)
- CCR7 (C-C motif chemokine receptor 7)
- ZBED11 (zinc finger BED-type containing 11)
- FBXW2 (F-box and WD repeat domain containing 2)
- MPEG1 (macrophage expressed 1)
- PSMD3 (proteasome 26S subunit, non-ATPase 3)
- DLGAP4 (DLG associated protein 4)
- NANOS1 (nanos C2HC-type zinc finger 1)
- TSEN2 (tRNA splicing endonuclease subunit 2)
- KDM5B (lysine demethylase 5B)
- PAPOLB (poly(A) polymerase beta)
- TNIK (TRAF2 and NCK interacting kinase)
- AHNAK (AHNAK nucleoprotein)
- LIPH (lipase H)
- LANCL1 (LanC like glutathione S-transferase 1)
- MCAM (melanoma cell adhesion molecule)
- CRNKL1 (crooked neck pre-mRNA splicing factor 1)
- THSD7B (thrombospondin type 1 domain containing 7B)
- BEST4 (bestrophin 4)
- LDAF1 (lipid droplet assembly factor 1)
- CARMIL3 (capping protein regulator and myosin 1 linker 3)
- AMPD3 (adenosine monophosphate deaminase 3)
- C1orf116 (chromosome 1 open reading frame 116)
- TFPI2 (tissue factor pathway inhibitor 2)
- CR1 (complement C3b/C4b receptor 1 (Knops blood group))
- UMPS (uridine monophosphate synthetase)
- WHR1 (winged helix repair factor 1)
- ATAD3B (ATPase family AAA domain containing 3B)
- ABHD15 (abhydrolase domain containing 15)
- CHST14 (carbohydrate sulfotransferase 14)
- DTD2 (D-aminoacyl-tRNA deacylase 2)
- DUOX1 (dual oxidase 1)
- TECPR1 (tectonin beta-propeller repeat containing 1)
- RBM18 (RNA binding motif protein 18)
- GALNT16 (polypeptide N-acetylgalactosaminyltransferase 16)
- PLEKHA6 (pleckstrin homology domain containing A6)
- MAOB (monoamine oxidase B)
- HTR4 (5-hydroxytryptamine receptor 4)
- SPTSSA (serine palmitoyltransferase small subunit A)
- HIF3A (hypoxia inducible factor 3 subunit alpha)
- SERTM1 (serine rich and transmembrane domain containing 1)
- MAFG (MAF bZIP transcription factor G)
- KIAA0930 (KIAA0930)
- HPF1 (histone PARylation factor 1)
- SLC35A2 (solute carrier family 35 member A2)
- PDE2A (phosphodiesterase 2A)
- CYTH4 (cytohesin 4)
- CNIH2 (cornichon family AMPA receptor auxiliary protein 2)
- CHRNA5 (cholinergic receptor nicotinic alpha 5 subunit)
- LIX1 (limb and CNS expressed 1)
- PRMT2 (protein arginine methyltransferase 2)
- CEMIP (cell migration inducing hyaluronidase 1)
- NYAP1 (neuronal tyrosine phosphorylated phosphoinositide-3-kinase adaptor 1)
- UTP4 (UTP4 small subunit processome component)
- THRSP (thyroid hormone responsive)
- TRPC5OS (TRPC5 opposite strand)
- TUSC3 (tumor suppressor candidate 3)
- IL17REL (interleukin 17 receptor E like)
- NKAPD1 (NKAP domain containing 1)
- ISG20 (interferon stimulated exonuclease gene 20)
- ADARB1 (adenosine deaminase RNA specific B1)
- FBXL17 (F-box and leucine rich repeat protein 17)
- F13A1 (coagulation factor XIII A chain)
- TEC (tec protein tyrosine kinase)
- TSLP (thymic stromal lymphopoietin)
- RBMXL3 (RBMX like 3)
- HPGD (15-hydroxyprostaglandin dehydrogenase)
- TOX4 (TOX high mobility group box family member 4)
- SCUBE3 (signal peptide, CUB domain and EGF like domain containing 3)
- UBE2O (ubiquitin conjugating enzyme E2 O)
- SLC15A1 (solute carrier family 15 member 1)
- TMEM167A (transmembrane protein 167A)
- KDM4A (lysine demethylase 4A)
- CCDC121 (coiled-coil domain containing 121)
- SYNRG (synergin gamma)
- CLMN (calmin)
- GLRX3 (glutaredoxin 3)
- HSF2 (heat shock transcription factor 2)
- BEND2 (BEN domain containing 2)
- TMEM263 (transmembrane protein 263)
- TACR2 (tachykinin receptor 2)
- PLS3 (plastin 3)
- SHE (Src homology 2 domain containing E)
- RBMXL2 (RBMX like 2)
- SEC31A (SEC31 homolog A, COPII component)
- FNIP2 (folliculin interacting protein 2)
- DYNC2LI1 (dynein cytoplasmic 2 light intermediate chain 1)
- RCOR3 (REST corepressor 3)
- BMPR1B (bone morphogenetic protein receptor type 1B)

Gene list: hsa-miR-554
microRNA 554. microRNAs (miRNAs) are short (20-24 nt) non-coding RNAs that are involved in post-transcriptional regulation of gene expression in multicellular organisms by affecting both the stability and translation of mRNAs. miRNAs are transcribed by RNA polymerase II as part of capped and polyadenylated primary transcripts (pri-miRNAs) that can be either protein-coding or non-coding. The primary transcript is cleaved by the Drosha ribonuclease III enzyme to produce an approximately 70-nt stem-loop precursor miRNA (pre-miRNA), which is further cleaved by the cytoplasmic Dicer ribonuclease to generate the mature miRNA and antisense miRNA star (miRNA*) products. The mature miRNA is incorporated into a RNA-induced silencing complex (RISC), which recognizes target mRNAs through imperfect base pairing with the miRNA and most commonly results in translational inhibition or destabilization of the target mRNA. The RefSeq represents the predicted microRNA stem-loop. [provided by RefSeq, Sep 2009] (NCBI Entrez Gene Database, 693139)
Link: http://www.targetscan.org/cgi-bin/targetscan/vert_70/targetscan.cgi?mirg=hsa-miR-554
